# citrate transmembrane transporter activity

Organism: Gallus gallus
Source: Gene Ontology annotations
Aspect: molecular function
Evidence codes: IBA biological aspect of ancestor; IEA electronic annotation

Enables the transfer of citrate, 2-hydroxy-1,2,3-propanetricarboxylate, from one side of a membrane to the other.

Genes annotated directly (3):
- SLC13A2 (solute carrier family 13 member 2): enables, IEA
- SLC13A5 (solute carrier family 13 member 5): enables, IBA; IEA
- SLC35G1 (solute carrier family 35 member G1): enables, IEA

Further genes annotated to more specific terms (1):
SLC25A1

Identifier: GO:0015137
Parent terms: is a tricarboxylic acid transmembrane transporter activity
Child terms with annotated genes: citrate secondary active transmembrane transporter activity (1)
